regulation of RNA metabolic process
Homo sapiens, Harmonizome dataset GO Biological Process Annotations 2023

Any process that modulates the frequency, rate or extent of the chemical reactions and pathways involving RNA. (Gene Ontology, GO_0051252)

Link: http://amigo.geneontology.org/amigo/term/GO_0051252
Set type: biological process
Association: gene-biological process associations from curated gene annotations
Measurement: association by literature curation

Genes (92):
AFF2 AHNAK AHNAK2 AKAP17A ATXN7 ATXN7L3 BRDT CCNL2 CELF1 CLK1 CLK2 CLK3 CLK4 ENY2 ESRP1 ESRP2 FAM50A FASTK FUS GRSF1 HNRNPA1 HNRNPF HNRNPH1 HNRNPH2 HNRNPH3
HNRNPL HNRNPLL HOXB-AS3 ILDR1 ILDR2 KAT2A KAT2B MBNL1 MBNL2 MBNL3 MCM2 MED1 METTL18 METTL4 MITF MYOD1 NOVA2 OAS1 OAS2 OAS3 OASL PCBP2 PCBP3 PDE3A PQBP1
PRDX6 PRKRA PTBP1 PTBP2 PTBP3 RASA1 RBM12 RBM12B RBM20 RBM38 RBMY1A1 RC3H1 RC3H2 RRP1B SF3B3 SF3B5 SGF29 SNRNP70 SON SRRM4 SRSF1 SUPT20H SUPT3H SUPT7L TADA2B
TADA3 TAF10 TAF12 TAF5L TAF6L TAF9 TARBP2 TMEM98 TNFRSF1B TRA2B TRRAP USP22 USP36 YTHDF2 ZC3H10 ZNF326 ZNF638
